Organism: Homo sapiens
Source: Gene Ontology annotations
Aspect: biological process
Evidence codes: ISS sequence or structural similarity

Genes annotated directly (1):
- FGFR2 (fibroblast growth factor receptor 2): involved in, ISS

GO term: mesenchymal cell differentiation involved in lung development
The process in which a relatively unspecialized cell acquires specialized features of a mesenchymal cell of the lung. A mesenchymal cell is a loosely associated cell that is part of the connective tissue in an organism. Mesenchymal cells give rise to more mature connective tissue cell types.
Identifier: GO:0060915
Parent terms: is a mesenchymal cell differentiation; part of lung development
